Organism: Homo sapiens
Source: miEAA, miRTarBase mature

microRNAs (121):
hsa-miR-6787-3p, hsa-miR-4694-3p, hsa-miR-500a-3p, hsa-miR-20b-5p, hsa-miR-3929, hsa-miR-4738-3p, hsa-miR-8057, hsa-miR-32-5p, hsa-miR-612, hsa-miR-6822-3p, hsa-miR-3945, hsa-miR-760, hsa-miR-92a-3p, hsa-miR-920, hsa-miR-25-3p, hsa-miR-1247-3p, hsa-miR-6862-5p, hsa-miR-18b-5p, hsa-miR-6510-3p, hsa-miR-4325, hsa-miR-4269, hsa-miR-17-5p, hsa-miR-3120-5p, hsa-miR-516b-3p, hsa-miR-6736-5p,
hsa-miR-224-3p, hsa-miR-9-3p, hsa-miR-5186, hsa-miR-3613-3p, hsa-miR-367-3p, hsa-miR-374b-5p, hsa-miR-374a-5p, hsa-miR-522-3p, hsa-miR-580-3p, hsa-miR-106b-5p, hsa-miR-589-5p, hsa-miR-3163, hsa-miR-4722-5p, hsa-miR-5787, hsa-miR-569, hsa-miR-4742-5p, hsa-miR-5189-5p, hsa-miR-302f, hsa-miR-146a-5p, hsa-miR-875-3p, hsa-miR-670-3p, hsa-miR-429, hsa-miR-4522, hsa-miR-6719-3p, hsa-miR-5093,
hsa-miR-516a-3p, hsa-miR-6809-5p, hsa-miR-200c-3p, hsa-miR-599, hsa-miR-3157-5p, hsa-miR-7153-5p, hsa-miR-335-5p, hsa-miR-200b-3p, hsa-miR-374b-3p, hsa-miR-542-3p, hsa-miR-5591-5p, hsa-miR-4253, hsa-miR-6715b-5p, hsa-miR-6776-5p, hsa-miR-125a-5p, hsa-miR-4505, hsa-miR-4524a-5p, hsa-miR-3160-3p, hsa-miR-4478, hsa-miR-18a-5p, hsa-miR-7159-3p, hsa-miR-4482-3p, hsa-miR-203a-3p, hsa-miR-205-5p, hsa-miR-5003-3p,
hsa-miR-664b-3p, hsa-miR-661, hsa-miR-4524b-5p, hsa-miR-93-5p, hsa-miR-363-3p, hsa-miR-519d-3p, hsa-miR-4692, hsa-miR-5692b, hsa-miR-373-5p, hsa-miR-5692a, hsa-miR-4768-3p, hsa-miR-4282, hsa-miR-6888-3p, hsa-miR-1285-3p, hsa-miR-20a-5p, hsa-miR-6726-5p, hsa-miR-4514, hsa-miR-4701-3p, hsa-miR-4735-3p, hsa-miR-550b-3p, hsa-miR-371b-5p, hsa-miR-3664-5p, hsa-miR-616-5p, hsa-miR-219b-3p, hsa-miR-376a-3p,
hsa-miR-7162-5p, hsa-miR-888-3p, hsa-miR-6860, hsa-miR-6742-3p, hsa-miR-181d-5p, hsa-miR-92b-3p, hsa-miR-1262, hsa-miR-376b-3p, hsa-miR-6830-5p, hsa-miR-4300, hsa-miR-369-3p, hsa-miR-4668-5p, hsa-miR-1179, hsa-miR-1-3p, hsa-miR-3187-5p, hsa-miR-579-3p, hsa-miR-4289, hsa-miR-146b-5p, hsa-miR-5692c, hsa-miR-500a-5p, hsa-miR-2053

microRNA set: PARD6B
